Organism: Drosophila melanogaster
Source: Gene Ontology annotations
Aspect: biological process
Evidence codes: IMP mutant phenotype

Genes annotated directly (2):
- Arf1 (ADP ribosylation factor 1): involved in, IMP PMID:28273919
- asrij (asrij): involved in, IMP PMID:28273919

Further genes annotated to more specific terms (40):
Parp1, sphe, ac, Dredd, Fadd, IKKbeta, PGRP-SC2, imd, mir-9a, wisp, Gprk2, key, PGRP-SA, PGRP-LC, spz, velo, PGRP-SC1a, pnr, PGRP-LB, ush, SPE, Ptip, grass, Tak1, Dro,
CG4325, dnr1, Tab2, Spt6, casp, PGRP-SC1b, mir-981, nub, kay, psh, Diap2, MED25, lola, Rel, smog

GO term: regulation of antibacterial peptide production
Any process that modulates the frequency, rate, or extent of antibacterial peptide production.
Identifier: GO:0002786
Parent terms: is a regulation of antimicrobial peptide production
Regulates: regulates antibacterial peptide production
Child terms with annotated genes: negative regulation of antibacterial peptide production (9); positive regulation of antibacterial peptide production (31); regulation of antibacterial peptide biosynthetic process (40)
